Autosomal recessive spastic paraplegia type 67 ORPHA:401820
Homo sapiens, Enrichr library Orphanet Augmented 2021

Set type: genes associated with a disease
Resource: http://www.orphadata.org/

Genes (101):
- ABI2 (abl interactor 2)
- ACVR2B (activin A receptor type 2B)
- ADGRL3 (adhesion G protein-coupled receptor L3)
- AFF4 (ALF transcription elongation factor 4)
- AHI1 (Abelson helper integration site 1)
- AKAP11 (A-kinase anchoring protein 11)
- ANK2 (ankyrin 2)
- ANKRD26 (ankyrin repeat domain 26)
- ARHGAP5 (Rho GTPase activating protein 5)
- BMPR1A (bone morphogenetic protein receptor type 1A)
- BMPR2 (bone morphogenetic protein receptor type 2)
- CAMSAP2 (calmodulin regulated spectrin associated protein family member 2)
- CAND1 (cullin associated and neddylation dissociated 1)
- CBX5 (chromobox 5)
- CDON (cell adhesion associated, oncogene regulated)
- CEP97 (centrosomal protein 97)
- CLASP1 (cytoplasmic linker associated protein 1)
- CLASP2 (cytoplasmic linker associated protein 2)
- CPLANE1 (ciliogenesis and planar polarity effector complex subunit 1)
- CSRNP3 (cysteine and serine rich nuclear protein 3)
- DCLK1 (doublecortin like kinase 1)
- DCUN1D4 (defective in cullin neddylation 1 domain containing 4)
- DIXDC1 (DIX domain containing 1)
- DOCK7 (dedicator of cytokinesis 7)
- DST (dystonin)
- DYNC1LI2 (dynein cytoplasmic 1 light intermediate chain 2)
- DYNC2H1 (dynein cytoplasmic 2 heavy chain 1)
- DZIP1 (DAZ interacting zinc finger protein 1)
- DZIP3 (DAZ interacting zinc finger protein 3)
- ENAH (ENAH actin regulator)
- EXOC6B (exocyst complex component 6B)
- FAM135A (family with sequence similarity 135 member A)
- FAM171B (family with sequence similarity 171 member B)
- FAT3 (FAT atypical cadherin 3)
- FER (FER tyrosine kinase)
- FMNL2 (formin like 2)
- FZD3 (frizzled class receptor 3)
- GPM6B (glycoprotein M6B)
- HACE1 (HECT domain and ankyrin repeat containing E3 ubiquitin protein ligase 1)
- HECTD2 (HECT domain E3 ubiquitin protein ligase 2)
- HOMER1 (homer scaffold protein 1)
- IFT81 (intraflagellar transport 81)
- IL17RD (interleukin 17 receptor D)
- INPP5F (inositol polyphosphate-5-phosphatase F)
- KIAA1549 (KIAA1549)
- KIDINS220 (kinase D interacting substrate 220)
- KIF1B (kinesin family member 1B)
- KIF3A (kinesin family member 3A)
- KLHL7 (kelch like family member 7)
- LRRC49 (leucine rich repeat containing 49)
- MAGI3 (membrane associated guanylate kinase, WW and PDZ domain containing 3)
- MAP1B (microtubule associated protein 1B)
- MAP4K3 (mitogen-activated protein kinase kinase kinase kinase 3)
- MATR3 (matrin 3)
- MIB1 (MIB E3 ubiquitin protein ligase 1)
- MRTFB (myocardin related transcription factor B)
- MYO9A (myosin IXA)
- NBEA (neurobeachin)
- NCKAP1 (NCK associated protein 1)
- NF1 (neurofibromin 1)
- PAFAH1B1 (platelet activating factor acetylhydrolase 1b regulatory subunit 1)
- PANK3 (pantothenate kinase 3)
- PCNX4 (pecanex 4)
- PGAP1 (post-GPI attachment to proteins inositol deacylase 1)
- PIK3C2A (phosphatidylinositol-4-phosphate 3-kinase catalytic subunit type 2 alpha)
- PLEKHA5 (pleckstrin homology domain containing A5)
- PREPL (prolyl endopeptidase like)
- PTBP2 (polypyrimidine tract binding protein 2)
- PTPRZ1 (protein tyrosine phosphatase receptor type Z1)
- PURG (purine rich element binding protein G)
- QSER1 (glutamine and serine rich 1)
- RALGAPA1 (Ral GTPase activating protein catalytic subunit alpha 1)
- RCN2 (reticulocalbin 2)
- ROBO1 (roundabout guidance receptor 1)
- ROBO2 (roundabout guidance receptor 2)
- RPGRIP1L (RPGRIP1 like)
- RUFY2 (RUN and FYVE domain containing 2)
- RUFY3 (RUN and FYVE domain containing 3)
- SLC30A9 (solute carrier family 30 member 9)
- SPAG9 (sperm associated antigen 9)
- SPIN1 (spindlin 1)
- TAOK1 (TAO kinase 1)
- TCAF1 (TRPM8 channel associated factor 1)
- TMEM106B (transmembrane protein 106B)
- TMTC3 (transmembrane O-mannosyltransferase targeting cadherins 3)
- TNKS (tankyrase)
- TNPO1 (transportin 1)
- TP53BP1 (tumor protein p53 binding protein 1)
- TRIM2 (tripartite motif containing 2)
- TRPC1 (transient receptor potential cation channel subfamily C member 1)
- TTC3 (tetratricopeptide repeat domain 3)
- UBE3A (ubiquitin protein ligase E3A)
- USP46 (ubiquitin specific peptidase 46)
- VEZT (vezatin, adherens junctions transmembrane protein)
- WNK3 (WNK lysine deficient protein kinase 3)
- XPR1 (xenotropic and polytropic retrovirus receptor 1)
- ZBTB41 (zinc finger and BTB domain containing 41)
- ZDBF2 (zinc finger DBF-type containing 2)
- ZMYM2 (zinc finger MYM-type containing 2)
- ZNF286A (zinc finger protein 286A)
- ZNF462 (zinc finger protein 462)
